# PMC10114614-Table3.XLSX-Sheet1-AC N Up

Organism: Homo sapiens
Source: Enrichr library Rummagene signatures
Set type: gene sets mined from supplementary tables of open-access papers
Resource: https://rummagene.com/

Labelled up (226):
HSP90AB1, TFRC, ACACA, AHCY, ERO1A, IPO5, SRPK1, PRPF6, TGOLN2, ALDH4A1, CEP170, EIF3J, MMP2, ALDH1B1, ANXA10, RECQL, YWHAZ, PSG7, GRSF1, DDX47, PSMC3, NOLC1, PKM, EXOSC4, GAPDH,
PLOD3, BID, DDX18, RAN, MRC2, MX1, NUCLEOLIN, PLOD2, HSP90AA1, LDHA, SFXN3, DDAH1, TIAL1, BAIAP2L1, GYS1, PSG1, SOD2, AARS1, TRAP1, RHOC, EIF2S2, ME1, GUK1, DNAJB2, TG,
SERPINH1, NSDHL, PMPCA, COL5A2, GATD1, AGRN, ACTN1, SELENOF, THBS2, ASPH, DTD1, AK1, SNRPC, STAT1, CNPY4, KPNA2, CEACAM6, C4B, ARHGAP1, MUC1, LTBP4, P4HA1, RANBP3, PRPS2, RUVBL1,
SSR3, CLU, C4A, PSMD7, CTNNBL1, TPI1, NOP2, SQSTM1, SERPINA3, BLVRA, YARS1, ANXA7, CLIC1, KDM1A, ATP6V1G1, KIF13A, PCOLCE, HSPD1, PECAM1, VBP1, KNG1, PHGDH, LAMP1, CEACAM7, FBLN1,
DDX56, LEMD2, FARP1, ADAR, AEBP1, BYSL, PSG9, LGALS1, PITRM1, PSG6, LRG1, H3-5, PML, PKLR, ITIH1, PPIA, CEACAM5, THY1, DARS1, EIF2S3B, HSP90AB3P, CALU, FTH1, NUDC, G6PD,
PTMS, HSP90AA4P, PSG4, C1S, UCHL3, NUDCD3, RCN3, CEACAM1, UBE2L5, TRIM56, CUL4A, RPL34, PUS1, H3-3A, VAMP8, PPM1G, SORD, C4B_2, RANBP2, S100A9, POLR2E, ACTG1, CFB, TGFBI, PTPN11,
MTX1, PAICS, CCDC124, MARCKSL1, PTGR2, P3H1, SF3A1, PFDN4, HK1, MFAP2, INTS3, APP, TIMP1, PLOD1, YWHAH, PPP1R11, ACOT7, CSTF3, YWHAG, TKT, FTL, SRRM1, FN1, EIF2S3, ACIN1,
EIF4A2, COL12A1, LMCD1, UBE2L3, IGFBP7, EFEMP1, UBA3, HSD17B12, NME1, NUP58, MX2, EPDR1, CAD, HMGB1, MYOF, HSPA4, EEF1G, PPP1CA, FUS, ACOT9, CORO1C, SNRNP70, APOH, U2AF2, TXN,
FBLN5, PSG8, AIFM1, MYH9, G3BP2, PSG3, PSMC6, EFEMP2, STRAP, TNC, SSBP1, SCAMP3, TMSB4X, GTF2F1, ACTL6A, YWHAQ, PLS3, DAP3, DNASE2, SMARCA5, SRSF2, RCC2, VCAN, RTRAF, CBX1,
NUP54

Study: PMC10114614
